Transcription factor: ZNF133 (zinc finger protein 133)
Species: Homo sapiens
Database: ChEA3 tissue library, endocrine glands
Content: genes co-expressed with the factor in samples of this tissue

Co-expressed genes (300):
CIMIP6 CCL27 RP11-345J4.3 HOXB4 HINT3 EEF1DP2 GDF7 RPL3 RP5-877J2.1 FSD2 HES7 FAM187B2P C10orf62 CSNK2A3 CHST8 ADCY3 RP11-74M13.5 ZNF638 RP11-536C10.12 SIAE PPP1R26P1 CTC1 SLC9C2 PGA5 SMURF2
AC010646.3 RP11-441M10.1 AC005154.8 RP1-152L7.8 RP11-286H14.4 TRIM60P17 PPP1R1AP1 ADORA3 RP11-277E18.2 AC092066.6 KB-67B5.12 SP5 RP11-98H4.1 FCGR2A HERC2P10 RHOQP3 CTD-2535L24.2 FAR1P1 GTF2IP9 XRCC6P3 RP1-317E23.6 HMGB3P24 RP11-136C24.3 CH17-385C13.2 RP11-1217F2.9
ZNF75A CRB2 SKA2P1 HPSE2 RAB1C GNPTAB RP13-39P12.2 RPL21P12 SCAND3 RP11-51L5.7 SETP5 HCRTR1 RABGGTB RP1-136J15.5 AC021106.1 ABC13-47656900H15.1 CROCCP4 RP1-179P9.3 RP11-420K14.1 LCNL1 FANCD2OS TMC5 UST RTP4 SNHG32
CASP12 AC007229.3 TAGLN2P1 TEX101 EN2 GNL3 CIDEC SPPL2B JAK3 CTD-2554C21.1 TAF1D ADAM33 POM121L14P NPM1P14 RP11-872D17.8 UBAP2 PIK3R5 FBXL22 TMEM45B PLET1 SCUBE2 C3AR1 CRPPA VIPR1 PROK1
GCSHP3 CCAR1 HTATSF1P2 DIXDC1 DDX39B RBFOX1 DKC1 JAM3 PODN FASTKD4 PCDHGC4 RP11-618P17.4 RP11-701H24.9 NKD1 NOP53 KCNJ1 RP11-20I23.1 KLF15 CTD-2207O23.12 CDC5L NDUFS7 TRO RP13-582O9.6 ABCD2 EIF4A2
PCDHB10 ZMYM2 SEMA4D AC019097.7 EGFLAM SYNE3 MERTK RP11-1021N1.1 UBAP2L BLTP3A PCDHA6 IRAK3 HS3ST2 TEX22 LRRC24 METTL15P1 KCNJ8 C19orf48P SLC22A23 RP11-196G11.1 CSKMT ARMC12 AGAP7P RP11-565P22.6 UOX
STX17 KIF28P RSL1D1 DPP9 COX7C RARB MS4A4A AC037459.4 PDE2A PPP1R35 MTND5P2 C2orf42 RBAK-RBAKDN WBP1 LINC03124 RBMX F8A2 SYS1-DBNDD2 SYNGAP1 HEATR5A ADCY9 ACCS NPR1 NOP58 NCK2
TMEM107 RPL21 NEMP2 RANBP1 USP30 NOP56 ACVR1C PTPRB ZKSCAN2 ZGPAT FAM167B CTD-2319I12.10 RP11-104G3.2 EOLA2 WAS RP11-514O12.4 MSH5-SAPCD1 RP11-83J16.1 PML RPL13A AC025750.7 NEK8 FHL5 MAP3K8 RPSAP6
MS4A14 KDM8 CTD-2349B8.1 CHRD SLCO4C1 EIF2B4 RPL32 TMEM170B ATP8B4 RPL17 TLE1P1 CDC37L1 LURAP1 LRRC37A3 CCNL1 U91328.2 RACK1 ALG10 RTN2 H3-7 EWSR1 AICDA BRAT1 RP11-434D12.1 TEPSIN
AQP9 EMG1 ATP2B3 MRC1 FZD4 MPEG1 IL17RA WI2-89927D4.1 TCAM1P C19orf44 ADPRH SOX18 PHYH CTC-326K19.6 HHIP RCN1P2 FHL3 DGCR8 REDIC1 KLC1 MMP23B MRPS12 IRF3 ACOT4 BATF2
ZFTA EFCAB10 FCGR2B TBX21 PIGY AK8 RAG1 RPS8 USP19 TMF1 FBXL14 AC109486.1 H2BC21 CTD-2207O23.3 RP11-301M17.1 TDRD6 NRTN SERPINA3 ZCCHC24 PCDHB14 SEMA3G ARL2-SNX15 R3HDM2 ARHGEF40 ZNF81
B3GALT4 SNHG33 TRIL PRKG1 FMO2 ARID4A H4C16 AC127070.1 RP11-632K20.7 AGAP2 RNF126P1 EEF1A1P5 SFTPD CH507-42P11.1 LIAT1 MEF2C ATP5MK LILRB4 LGALS17A DUS2 GJA5 IDSP1 AC008074.1 ABCB8 NEURL1B
